# 16584535-Table1

Organism: Homo sapiens
Source: Harmonizome dataset GeneSigDB Published Gene Signatures
Set type: PubMedID
Association: gene-PubMedID associations by PubMedID of publication reporting gene signature
Measurement: association by data aggregation

Genes (45):
AEN AMZ2 ASCC3 BIK CCDC90B CCNG1 CD38 CDKN1A CROT DDB2 DENND2D DRAM1 EI24 FAS FDXR GADD45A GAL3ST4 GLS2 HERC5 HLA-B IRAG2 ITM2B LIF MAP4K4 MIR939
NME1-NME2 PIDD1 PRKAB1 RAD51C REV3L RRM1 SESN1 SLC7A6 SORL1 TNFRSF10B TNFSF4 TOB1 TP53TG1 TRAF3IP2 TRIAP1 TRIM22 TSGA10 TUBG1 XPC ZMAT3

Study: PMID:16584535
Link: http://genesigdb.org/genesigdb/signaturedetail.jsp?signatureId=16584535-Table1
